hemoglobinopathy
Homo sapiens, Alliance of Genome Resources disease annotations

A group of inherited disorders characterized by structural alterations within the hemoglobin molecule.

Identifier: DOID:2860
Synonyms: hemoglobinopathies
Parent terms: is a congenital hemolytic anemia
Child terms with annotated genes: sickle cell disease (37); thalassemia (39); methemoglobinemia (6); hemoglobin C disease (1)
Evidence codes: IAGP association of genotype and phenotype

Associated genes (1):
- HBB (hemoglobin subunit beta): implicated, IAGP PMID:24930900

Further genes annotated to more specific terms (66):
- ACKR1 (atypical chemokine receptor 1 (Duffy blood group))
- ALAD (aminolevulinate dehydratase)
- ALB (albumin)
- APOB (apolipoprotein B)
- APOE (apolipoprotein E)
- ATRX (ATRX chromatin remodeler)
- BCL11A (BCL11 transcription factor A)
- C3 (complement C3)
- CD36 (CD36 molecule (CD36 blood group))
- CD40LG (CD40 ligand)
- CFB (complement factor B)
- COL1A1 (collagen type I alpha 1 chain)
- CTTN (cortactin)
- CYB5A (cytochrome b5 type A)
- CYB5R1 (cytochrome b5 reductase 1)
- CYB5R2 (cytochrome b5 reductase 2)
- CYB5R3 (cytochrome b5 reductase 3)
- CYP2C19 (cytochrome P450 family 2 subfamily C member 19)
- EPHB4 (EPH receptor B4)
- F2 (coagulation factor II, thrombin)
- F3 (coagulation factor III, tissue factor)
- GATA1 (GATA binding protein 1)
- GCH1 (GTP cyclohydrolase 1)
- GH1 (growth hormone 1)
- GPX1 (glutathione peroxidase 1)
- GSR (glutathione-disulfide reductase)
- GSTM1 (glutathione S-transferase mu 1)
- GSTT1 (glutathione S-transferase theta 1)
- HAMP (hepcidin antimicrobial peptide)
- HBA1 (hemoglobin subunit alpha 1)
- HBA2 (hemoglobin subunit alpha 2)
- HBD (hemoglobin subunit delta)
- HBE1 (hemoglobin subunit epsilon 1)
- HBG1 (hemoglobin subunit gamma 1)
- HBG2 (hemoglobin subunit gamma 2)
- HBS1L (HBS1 like translational GTPase)
- HFE (homeostatic iron regulator)
- HK1 (hexokinase 1)
- HLA-DQB1 (major histocompatibility complex, class II, DQ beta 1)
- HMBS (hydroxymethylbilane synthase)
- HMOX1 (heme oxygenase 1)
- HP (haptoglobin)
- IGFBP3 (insulin like growth factor binding protein 3)
- IL1A (interleukin 1 alpha)
- IL1B (interleukin 1 beta)
- IL6 (interleukin 6)
- INS (insulin)
- KLF1 (KLF transcription factor 1)
- LBR (lamin B receptor)
- MBL2 (mannose binding lectin 2)
- MDFIC (MyoD family inhibitor domain containing)
- MTHFR (methylenetetrahydrofolate reductase)
- NOS3 (nitric oxide synthase 3)
- NPPB (natriuretic peptide B)
- PECAM1 (platelet and endothelial cell adhesion molecule 1)
- PGF (placental growth factor)
- PIEZO1 (piezo type mechanosensitive ion channel component 1 (Er blood group))
- PON1 (paraoxonase 1)
- PPP1R15A (protein phosphatase 1 regulatory subunit 15A)
- SFTPA1 (surfactant protein A1)
- SLC4A1 (solute carrier family 4 member 1 (Diego blood group))
- SPTA1 (spectrin alpha, erythrocytic 1)
- TERT (telomerase reverse transcriptase)
- TGFB1 (transforming growth factor beta 1)
- TNF (tumor necrosis factor)
- VEGFA (vascular endothelial growth factor A)
